GO term: histone pre-mRNA DCP binding
Species: Mus musculus
Database: Gene Ontology annotations
Description: Binding to the downstream cleavage product (DCP) generated by histone pre-mRNA 3'-end processing.
Identifier: GO:0071208
Parent terms: is a RNA binding
Aspect: molecular function
Evidence codes: IBA biological aspect of ancestor; IDA direct assay

Genes annotated directly (3):
- Lsm10 (U7 snRNP-specific Sm-like protein LSM10): enables, IDA PMID:19470752; IBA
- Snrpb (small nuclear ribonucleoprotein B): enables, IDA PMID:19470752
- Snrpd3 (small nuclear ribonucleoprotein D3): enables, IDA PMID:19470752
